Organism: Homo sapiens
Source: Rat Genome Database disease ontology annotations
Evidence codes: IAGP association of genotype and phenotype

Genes annotated directly (1):
- GLI1 (GLI family zinc finger 1): IAGP from OMIM; IAGP from ClinVar PMID:25741868

Disease: preaxial polydactyly I
A polydactyly characterized by the duplication of one or more skeletal components of a biphalangeal thumb and/or hallux that has material basis in homozygous mutation in the GLI1 gene (165220) on chromosome 12q13.
Identifier: DOID:0060987
Synonyms: PPD1; preaxial polydactyly type 1; Thumb polydactyly
Parent terms: is a autosomal recessive disease; is a Preaxial Polydactyly
